Disease: autism spectrum disorder
Species: Xenopus laevis
Database: Alliance of Genome Resources disease annotations
Description: A pervasive developmental disorder that is a spectrum of psychological conditions. The disease has symptom widespread abnormalities of social interactions and communication, has symptom severely restricted interests and has symptom highly repetitive behavior.
Identifier: DOID:0060041
Synonyms: ASD; Autism Spectrum Disorders
Parent terms: is a pervasive developmental disorder
Child terms with annotated genes: Asperger syndrome (1); intellectual developmental disorder with autistic features and language delay, with or without seizures (2); autistic disorder (101)
Evidence codes: IEA electronic annotation

Associated genes (57):
- ahi1.L (Abelson helper integration site 1 L homeolog): implicated via orthology, IEA based on AHI1 (Hsa)
- aldh1l1.L (aldehyde dehydrogenase 1 family member L1 L homeolog): implicated via orthology, IEA based on ALDH1L1 (Hsa)
- avpr1b.S (arginine vasopressin receptor 1B S homeolog): implicated via orthology, IEA based on AVPR1B (Hsa)
- baiap2.L (BAI1-associated protein 2 L homeolog): implicated via orthology, IEA based on BAIAP2 (Hsa)
- baiap2.S (BAI1-associated protein 2 S homeolog): implicated via orthology, IEA based on BAIAP2 (Hsa)
- bcl11a.L (BCL11A, BAF complex component L homeolog): implicated via orthology, IEA based on BCL11A (Hsa)
- bcl11a.S (BCL11A, BAF complex component S homeolog): implicated via orthology, IEA based on BCL11A (Hsa)
- bdnf.L (brain-derived neurotrophic factor L homeolog): marker via orthology, IEA based on BDNF (Hsa)
- bdnf.S (brain-derived neurotrophic factor S homeolog): marker via orthology, IEA based on BDNF (Hsa)
- cadm2.L (cell adhesion molecule 2 L homeolog): implicated via orthology, IEA based on CADM2 (Hsa)
- cadm2.S (cell adhesion molecule 2 S homeolog): implicated via orthology, IEA based on CADM2 (Hsa)
- cntnap2.L (contactin associated protein 2 L homeolog): implicated via orthology, IEA based on CNTNAP2 (Hsa)
- cntnap2.S (contactin associated protein 2 S homeolog): implicated via orthology, IEA based on CNTNAP2 (Hsa)
- comt.2.S (catechol-O-methyltransferase gene 2 S homeolog): implicated via orthology, IEA based on COMT (Hsa)
- comt.L (catechol-O-methyltransferase L homeolog): implicated via orthology, IEA based on COMT (Hsa)
- comt.S (catechol-O-methyltransferase S homeolog): implicated via orthology, IEA based on COMT (Hsa)
- cyfip1.L (cytoplasmic FMR1 interacting protein 1 L homeolog): implicated via orthology, IEA based on CYFIP1 (Hsa) | marker via orthology, IEA based on CYFIP1 (Hsa)
- cyfip1.S (cytoplasmic FMR1 interacting protein 1 S homeolog): implicated via orthology, IEA based on CYFIP1 (Hsa) | marker via orthology, IEA based on CYFIP1 (Hsa)
- dyrk1a.2.L (dual-specificity tyrosine-(Y)-phosphorylation regulated kinase 1A, gene 2 L homeolog): implicated via orthology, IEA based on DYRK1A (Hsa)
- dyrk1a.L (dual specificity tyrosine-(Y)-phosphorylation regulated kinase 1A L homeolog): implicated via orthology, IEA based on DYRK1A (Hsa)
- dyrk1a.S (dual specificity tyrosine-(Y)-phosphorylation regulated kinase 1A S homeolog): implicated via orthology, IEA based on DYRK1A (Hsa)
- eif4b.L (eukaryotic translation initiation factor 4B L homeolog): marker via orthology, IEA based on EIF4B (Hsa)
- eif4b.S (eukaryotic translation initiation factor 4B S homeolog): marker via orthology, IEA based on EIF4B (Hsa)
- foxp2.L (forkhead box P2 L homeolog): implicated via orthology, IEA based on FOXP2 (Hsa)
- foxp2.S (forkhead box P2 S homeolog): implicated via orthology, IEA based on FOXP2 (Hsa)
- hoxa1.L (homeobox A1 L homeolog): implicated via orthology, IEA based on HOXA1 (Hsa)
- hoxa1.S (homeobox A1 S homeolog): implicated via orthology, IEA based on HOXA1 (Hsa)
- ihh.L (indian hedgehog L homeolog): marker via orthology, IEA based on IHH (Hsa)
- ihh.S (indian hedgehog S homeolog): marker via orthology, IEA based on IHH (Hsa)
- itga4.L (integrin subunit alpha 4 L homeolog): implicated via orthology, IEA based on ITGA4 (Hsa)
- itga4.S (integrin subunit alpha 4 S homeolog): implicated via orthology, IEA based on ITGA4 (Hsa)
- kcnd3.L (potassium channel, voltage gated Shal related subfamily D, member 3 L homeolog): implicated via orthology, IEA based on KCND3 (Hsa)
- kcnd3.S (potassium channel, voltage gated Shal related subfamily D, member 3 S homeolog): implicated via orthology, IEA based on KCND3 (Hsa)
- kdm2a.L (lysine (K)-specific demethylase 2A L homeolog): implicated via orthology, IEA based on KDM2A (Hsa)
- kdm2a.S (lysine (K)-specific demethylase 2A S homeolog): implicated via orthology, IEA based on KDM2A (Hsa)
- maoa.L (monoamine oxidase A L homeolog): implicated via orthology, IEA based on MAOA (Hsa)
- maoa.S (monoamine oxidase A S homeolog): implicated via orthology, IEA based on MAOA (Hsa)
- mbd5.L (methyl-CpG binding domain protein 5 L homeolog): implicated via orthology, IEA based on MBD5 (Hsa)
- mbd5.S (methyl-CpG binding domain protein 5 S homeolog): implicated via orthology, IEA based on MBD5 (Hsa)
- mbd6.L (methyl-CpG binding domain protein 6 L homeolog): implicated via orthology, IEA based on MBD6 (Hsa)
- mbd6.S (methyl-CpG binding domain protein 6 S homeolog): implicated via orthology, IEA based on MBD6 (Hsa)
- mmp9.2.L (matrix metallopeptidase 9 gene 2 L homeolog): implicated via orthology, IEA based on MMP9 (Hsa)
- mmp9.2.S (matrix metallopeptidase 9 gene 2 S homeolog): implicated via orthology, IEA based on MMP9 (Hsa)
- mmp9.S (matrix metallopeptidase 9 gene 1 S homeolog): implicated via orthology, IEA based on MMP9 (Hsa)
- nrxn1.L (neurexin 1 L homeolog): implicated via orthology, IEA based on NRXN1 (Hsa)
- nrxn1.S (neurexin 1 S homeolog): implicated via orthology, IEA based on NRXN1 (Hsa)
- oprm1.L (opioid receptor, mu 1 L homeolog): marker via orthology, IEA based on OPRM1 (Hsa)
- oprm1.S (opioid receptor, mu 1 S homeolog): marker via orthology, IEA based on OPRM1 (Hsa)
- shh.L (sonic hedgehog L homeolog): marker via orthology, IEA based on SHH (Hsa)
- shh.S (sonic hedgehog S homeolog): marker via orthology, IEA based on SHH (Hsa)
- slc25a12.L (solute carrier family 25 member 12 L homeolog): marker via orthology, IEA based on SLC25A12 (Hsa)
- slc6a3.S (solute carrier family 6 (neurotransmitter transporter), member 3 S homeolog): implicated via orthology, IEA based on SLC6A3 (Hsa)
- srsf11.L (serine/arginine-rich splicing factor 11 L homeolog): marker via orthology, IEA based on SRSF11 (Hsa)
- srsf11.S (serine/arginine-rich splicing factor 11 S homeolog): marker via orthology, IEA based on SRSF11 (Hsa)
- usp30.L (ubiquitin specific peptidase 30 L homeolog): implicated via orthology, IEA based on USP30 (Hsa)
- vdr.L (vitamin D receptor L homeolog): implicated via orthology, IEA based on VDR (Hsa)
- vdr.S (vitamin D receptor S homeolog): implicated via orthology, IEA based on VDR (Hsa)

Further genes annotated to more specific terms (96):
- adsl.L (adenylosuccinate lyase L homeolog)
- adsl.S (adenylosuccinate lyase S homeolog)
- bckdk.L (branched chain ketoacid dehydrogenase kinase L homeolog)
- bckdk.S (branched chain ketoacid dehydrogenase kinase S homeolog)
- cacna1c.L (calcium channel, voltage-dependent, L type, alpha 1C subunit L homeolog)
- cacna1c.S (calcium channel, voltage-dependent, L type, alpha 1C subunit S homeolog)
- caprin1.L (cell cycle associated protein 1 L homeolog)
- caprin1.S (cell cycle associated protein 1 S homeolog)
- dab1.L (Dab, reelin signal transducer, homolog 1 L homeolog)
- dab1.S (Dab, reelin signal transducer, homolog 1 S homeolog)
- eif4e.L (eukaryotic translation initiation factor 4E L homeolog)
- en2.L (engrailed homeobox 2 L homeolog)
- en2.S (engrailed homeobox 2 S homeolog)
- foxp1.L (forkhead box P1 L homeolog)
- foxp1.S (forkhead box P1 S homeolog)
- gabra2.L (gamma-aminobutyric acid (GABA) A receptor, apha 2 L homeolog)
- gabra2.S (gamma-aminobutyric acid (GABA) A receptor, apha 2 S homeolog)
- gabra5.L (gamma-aminobutyric acid (GABA) A receptor, alpha 5 L homeolog)
- gabra5.S (gamma-aminobutyric acid (GABA) A receptor, alpha 5 S homeolog)
- gabrb1.L (gamma-aminobutyric acid (GABA) A receptor, beta 1 L homeolog)
- gabrb1.S (gamma-aminobutyric acid (GABA) A receptor, beta 1 S homeolog)
- gabrb2.L (gamma-aminobutyric acid type A receptor beta2 subunit L homeolog)
- gabrb2.S (gamma-aminobutyric acid type A receptor beta2 subunit S homeolog)
- glo1.L (glyoxalase 1 L homeolog)
- glo1.S (glyoxalase 1 S homeolog)
- grm8l.S (glutamate receptor, metabotropic 8 like S homeolog)
- grn.L (granulin L homeolog)
- gstm1.S (glutathione S-transferase mu 1 S homeolog)
- hras.L (HRas proto-oncogene, GTPase L homeolog)
- hspd1.L (heat shock protein family D (Hsp60) member 1 L homeolog)
- hspd1.S (heat shock protein family D (Hsp60) member 1 S homeolog)
- il6.L (interleukin 6 L homeolog)
- il6.S (interleukin 6 S homeolog)
- jarid2.L (jumonji and AT-rich interaction domain containing 2 L homeolog)
- jarid2.S (jumonji and AT-rich interaction domain containing 2 S homeolog)
- kcnq3.L (potassium voltage-gated channel subfamily Q member 3 L homeolog)
- kcnq3.S (potassium voltage-gated channel subfamily Q member 3 S homeolog)
- kdm4c.L (lysine (K)-specific demethylase 4C L homeolog)
- kdm4c.S (lysine (K)-specific demethylase 4C S homeolog)
- kmt2e.L (lysine (K)-specific methyltransferase 2E L homeolog)
- kmt2e.S (lysine (K)-specific methyltransferase 2E S homeolog)
- lamb1.L (laminin subunit beta 1 L homeolog)
- lamb1.S (laminin subunit beta 1 S homeolog)
- mecp2.L (methyl-CpG binding protein 2 L homeolog)
- mecp2.S (methyl-CpG binding protein 2 S homeolog)
- met.L (MET proto-oncogene, receptor tyrosine kinase L homeolog)
- met.S (MET proto-oncogene, receptor tyrosine kinase S homeolog)
- mtr.L (5-methyltetrahydrofolate-homocysteine methyltransferase L homeolog)
- nf1.L (neurofibromin 1 L homeolog)
- nf1.S (neurofibromin 1 S homeolog)
- nlgn1.L (neuroligin 1 L homeolog)
- nlgn1.S (neuroligin 1 S homeolog)
- nlgn3.L (neuroligin 3 L homeolog)
- nlgn3.S (neuroligin 3 S homeolog)
- nlgn4x.L (neuroligin 4 X-linked L homeolog)
- nlgn4x.S (neuroligin 4 X-linked S homeolog)
- nova2.L (neuro-oncological ventral antigen 2 L homeolog)
- nova2.S (neuro-oncological ventral antigen 2 S homeolog)
- ntrk2.L (neurotrophic receptor tyrosine kinase 2 L homeolog)
- ntrk2.S (neurotrophic receptor tyrosine kinase 2 S homeolog)
- pecam1.L (platelet and endothelial cell adhesion molecule 1 L homeolog)
- pecam1.S (platelet and endothelial cell adhesion molecule 1 S homeolog)
- pik3cg.L (phosphatidylinositol-4,5-bisphosphate 3-kinase catalytic subunit gamma L homeolog)
- pik3cg.S (phosphatidylinositol-4,5-bisphosphate 3-kinase catalytic subunit gamma S homeolog)
- ptchd1.L (patched domain containing 1 L homeolog)
- ptchd1.S (patched domain containing 1 S homeolog)
- pten.L (phosphatase and tensin homolog L homeolog)
- pten.S (phosphatase and tensin homolog S homeolog)
- rapgef4.L (Rap guanine nucleotide exchange factor 4 L homeolog)
- rapgef4.S (Rap guanine nucleotide exchange factor 4 S homeolog)
- reln.L (reelin L homeolog)
- rpl10.L (ribosomal protein L10 L homeolog)
- rpl10.S (ribosomal protein L10 S homeolog)
- rpp25.L (ribonuclease P and MRP subunit p25 L homeolog)
- rpp25.S (ribonuclease P and MRP subunit p25 S homeolog)
- setdb1.L (SET domain bifurcated 1 L homeolog)
- setdb1.S (SET domain bifurcated 1 S homeolog)
- shank2.L (SH3 and multiple ankyrin repeat domains 2 L homeolog)
- shank2.S (SH3 and multiple ankyrin repeat domains 2 S homeolog)
- slc6a4.L (solute carrier family 6 (neurotransmitter transporter), member 4 L homeolog)
- slc6a4.S (solute carrier family 6 (neurotransmitter transporter), member 4 S homeolog)
- slc6a4l.L (solute carrier family 6 (neurotransmitter transporter), member 4 like L homeolog)
- slc6a4l.S (solute carrier family 6 (neurotransmitter transporter), member 4 like S homeolog)
- slc9a9.L (solute carrier family 9, subfamily A (NHE9, cation proton antiporter 9), member 9 L homeolog)
- tanc2.L (tetratricopeptide repeat, ankyrin repeat and coiled-coil containing 2 L homeolog)
- tanc2.S (tetratricopeptide repeat, ankyrin repeat and coiled-coil containing 2 S homeolog)
- tmlhe.L (trimethyllysine hydroxylase, epsilon L homeolog)
- tmlhe.S (trimethyllysine hydroxylase, epsilon S homeolog)
- tnf.L (tumor necrosis factor L homeolog)
- tnf.S (tumor necrosis factor S homeolog)
- tph2.L (tryptophan hydroxylase 2 L homeolog)
- tph2.S (tryptophan hydroxylase 2 S homeolog)
- vamp2.L (vesicle associated membrane protein 2 L homeolog)
- vamp2.S (vesicle associated membrane protein 2 S homeolog)
- vldlr.L (very low density lipoprotein receptor L homeolog)
- vldlr.S (very low density lipoprotein receptor S homeolog)
